Organism: Homo sapiens
Source: Enrichr library Rummagene kinases
Set type: gene sets mined from supplementary tables of open-access papers
Resource: https://rummagene.com/

Genes (17):
ZAP70, NFATC3, PVRIG, PURA, SGCA, SMCP, CALY, TSPAN32, PADI4, CD8B, TRIB2, CD8B2, ITM2A, PYGM, GIMAP6, SYNGR3, FGR

Set: PMC9428610-Table 2.xlsx-Marker Genes final-OBSCN OBSCN
Study: PMC9428610
